Set: Recurrent respiratory papillomatosis
Species: Homo sapiens
Database: Enrichr library Rare Diseases AutoRIF ARCHS4 Predictions
Set type: genes associated with a disease
Resource: https://amp.pharm.mssm.edu/geneshot/

Genes (200):
ACTR3, ADAM8, ADORA2A, ADPRH, AMPD3, ANXA11, AP5B1, APOL3, ARAP1, ARHGAP27, ARHGAP30, ARPC1B, ARPC4, BCL3, C3AR1, CASP5, CCR1, CCR5, CCRL2, CD274, CD4, CD40, CD48, CD53, CD68,
CD80, CEBPB, CH507-9B2.1, CHST11, CMPK2, CORO1A, CSK, CTSA, CTSH, CTSS, CTSZ, CYBA, CYTH1, CYTH4, DHX58, DOCK2, DTX3L, DUSP2, DUSP5, EFHD2, EHD1, EHD4, ELF4, ELL, EMILIN2,
EPSTI1, FCER1G, FCGRT, FERMT3, FMNL1, FURIN, GBP2, GM2A, GMIP, GPR132, GPR84, GPSM3, GRN, HCK, HCLS1, HELZ2, HLA-A, HLA-B, HLA-DMB, HLA-DPA1, HLA-DPB1, HLA-DRB1, HLA-DRB3, HLA-E, ICAM1,
IFI30, IFI35, IFIH1, IFIT3, IFNGR2, IL10RA, IL15RA, IL1RN, IL4R, IRAK2, IRF5, IRF7, IRF9, ISG20, ISY1-RAB43, ITGAX, LACTB, LAP3, LAPTM5, LCP1, LCP2, LGALS9, LILRB1, LILRB2, LILRB3,
LILRB4, LITAF, LSP1, LYN, MAN2B1, MAP2K3, MAPKAPK2, MGAT1, MOB3C, MSC, MX1, MX2, MYD88, MYO1G, MYO9B, NCF1, NCF1C, NCF2, NCKAP1L, NFKB1, NFKB2, NFKBIE, NINJ1, NLRC5, NOD2,
NPL, OAS1, OAS2, OASL, OGFR, OSCAR, PARP10, PARP12, PARP14, PI4K2B, PIK3AP1, PIK3R5, PILRA, PIM3, PLAUR, PLEK, PLEKHO2, PML, PPM1M, PPP1R18, PRKCD, PTPN1, PTPN6, RAB35, RAPGEF1,
RASSF5, RELB, RHOG, RNF19B, RPS6KA1, RUNX3, SBNO2, SECTM1, SH3BP1, SIGLEC1, SIGLEC9, SLAMF1, SLAMF7, SLC15A3, SLC2A6, SOCS1, SPI1, SQOR, SRC, STAT5A, STAT6, STK40, STX11, STXBP2, TAGLN2,
TAP1, TCIRG1, TFEB, TGFB1, THEMIS2, TICAM1, TMBIM1, TMEM127, TNFAIP2, TNFAIP8, TNFRSF14, TNFRSF1B, TNFSF9, TNIP1, TRAF1, TRIM25, TSPAN33, TYMP, UNC93B1, VASP, WAS, WIPF1, XXBAC-BPG246D15.9, ZC3H12A, ZNFX1
